Structure: basomedial amygdaloid nucleus
Species: Mus musculus
Database: Alliance of Genome Resources curated wild-type expression
Identifier: EMAPA:35168
Parent terms: is a amygdaloid nucleus; part of amygdala
Aspect: anatomical structure

Genes expressed here (19):
- Adam11 (a disintegrin and metallopeptidase domain 11): (TS28, RNA in situ) PMID:12088751
- Ahi1 (Abelson helper integration site 1): (TS28, immunohistochemistry) PMID:18785627
- Bsg (basigin): (TS28, RNA in situ) PMID:9572580
- Cygb (cytoglobin): (TS28, RNA in situ) PMID:16899760
- Dmrt2 (doublesex and mab-3 related transcription factor 2): (TS28, RNA in situ) PMID:41630050
- Epha5 (Eph receptor A5): (TS27, knock-in reporter) PMID:19326470; (TS28, RNA in situ) PMID:19326470; 1 more
- Gad1 (glutamate decarboxylase 1): (TS28, knock-in reporter) PMID:20529129
- Gpr26 (G protein-coupled receptor 26): (TS28, RNA in situ) PMID:17363172
- Grin2b (glutamate receptor, ionotropic, NMDA2B (epsilon 2)): (TS28, western) PMID:21576927
- Lsamp (limbic system-associated membrane protein): (TS28, RNA in situ) PMID:24633737
- Nos1 (nitric oxide synthase 1, neuronal): (TS27, immunohistochemistry) PMID:22262671; (TS28, immunohistochemistry) PMID:24723342
- Npy (neuropeptide Y): (TS28, immunohistochemistry) PMID:19177517; (TS27, immunohistochemistry) PMID:19177517
- Scgn (secretagogin, EF-hand calcium binding protein): (TS27, immunohistochemistry) PMID:20529129
- Slc17a5 (solute carrier family 17 (anion/sugar transporter), member 5): (TS28, immunohistochemistry) PMID:16023578
- Slc6a1 (solute carrier family 6 (neurotransmitter transporter, GABA), member 1): (TS28, immunohistochemistry) PMID:21382352
- Sst (somatostatin): (TS28, immunohistochemistry) PMID:19177517; (TS27, immunohistochemistry) PMID:19177517
- Tafa1 (TAFA chemokine like family member 1): (TS28, knock-in reporter) PMID:32123192
- Tspyl2 (TSPY-like 2): (TS28, western) PMID:21576927; (TS28, immunohistochemistry) PMID:21576927
- Wfs1 (wolframin ER transmembrane glycoprotein): (TS28, RNA in situ) PMID:24694561; (TS27, RNA in situ) PMID:24694561
